# lipid metabolism disorder

Organism: Homo sapiens
Source: Alliance of Genome Resources disease annotations
Further genes annotated only to more specific terms: 500
Evidence codes: IAGP association of genotype and phenotype; IEA electronic annotation; IEP expression pattern

An inherited metabolic disorder that involves the creation and degradation of lipids.

Associated genes (30):
- CPT1A (carnitine palmitoyltransferase 1A): implicated, IAGP PMID:9691089
- CPT2 (carnitine palmitoyltransferase 2): implicated, IAGP PMID:1528846
- CYP2C19 (cytochrome P450 family 2 subfamily C member 19): implicated, IAGP PMID:36601065
- DHCR24 (24-dehydrocholesterol reductase): implicated, IAGP PMID:11519011
- FADS1 (fatty acid desaturase 1): implicated via orthology, IEA based on fat-3 (Cel)
- FADS2 (fatty acid desaturase 2): implicated via orthology, IEA based on fat-3 (Cel)
- FADS2B (fatty acid desaturase 2B (pseudogene)): implicated via orthology, IEA based on fat-3 (Cel)
- FADS3 (fatty acid desaturase 3): implicated via orthology, IEA based on fat-3 (Cel)
- FITM1 (fat storage inducing transmembrane protein 1): implicated via orthology, IEA based on Fitm (Dme)
- FITM2 (fat storage inducing transmembrane protein 2): implicated via orthology, IEA based on Fitm (Dme)
- HADHA (hydroxyacyl-CoA dehydrogenase trifunctional multienzyme complex subunit alpha): implicated via orthology, IEA based on Mtpα (Dme)
- HADHB (hydroxyacyl-CoA dehydrogenase trifunctional multienzyme complex subunit beta): implicated via orthology, IEA based on Mtpβ (Dme)
- HSD17B4 (hydroxysteroid 17-beta dehydrogenase 4): implicated via orthology, IEA based on FOX2 (Sce)
- ISL1 (ISL LIM homeobox 1): marker via orthology, IEA based on Isl1 (Rno)
- LDLR (low density lipoprotein receptor): implicated via orthology, IEA based on Ldlr (Rno)
- LEP (leptin): marker via orthology, IEA based on Lep (Rno) | marker, IEP PMID:29089335
- LEPR (leptin receptor): implicated via orthology, IEA based on Lepr (Rno)
- LPIN1 (lipin 1): implicated via orthology, IEA based on PAH1 (Sce)
- LPIN2 (lipin 2): implicated via orthology, IEA based on PAH1 (Sce)
- LPIN3 (lipin 3): implicated via orthology, IEA based on PAH1 (Sce)
- MAT1A (methionine adenosyltransferase 1A): implicated via orthology, IEA based on sams-1 (Cel)
- MAT2A (methionine adenosyltransferase 2A): implicated via orthology, IEA based on sams-1 (Cel)
- MTHFR (methylenetetrahydrofolate reductase): implicated via orthology, IEA based on mthf-1 (Cel)
- MVK (mevalonate kinase): implicated, IAGP PMID:1377680
- NADSYN1 (NAD synthetase 1): implicated, IAGP PMID:24073860
- NPY5R (neuropeptide Y receptor Y5): implicated, IAGP PMID:17426313
- PPARA (peroxisome proliferator activated receptor alpha): implicated, IAGP PMID:10828087
- RBP4 (retinol binding protein 4): marker, IEP PMID:22426023
- SLC25A20 (solute carrier family 25 member 20): implicated via orthology, IEA based on CRC1 (Sce)
- TLR2 (toll like receptor 2): implicated via orthology, IEA based on Tlr2 (Rno)

Associated genes: implicated, IAGP (5):
NADK2, ACAT2, PNLIP, ACACA, GPD1

Shown not to apply (1):
APOC2

Identifier: DOID:3146
Synonyms: fatty acid metabolism disorder; lipid metabolism disorders; lipid metabolism, inborn error; lipid metabolism, inborn errors
Parent terms: is a disease of metabolism; is a inherited metabolic disorder
Child terms with annotated genes: Barth syndrome (5); peroxisomal acyl-CoA oxidase deficiency (1); carnitine palmitoyltransferase II deficiency (1); alpha-methylacyl-CoA racemase deficiency (1); syndromic X-linked intellectual disability type 10 (1); long chain 3-hydroxyacyl-CoA dehydrogenase deficiency (1); mitochondrial short-chain enoyl-CoA hydratase 1 deficiency (1); desmosterolosis (1); medium chain acyl-CoA dehydrogenase deficiency (1); short chain acyl-CoA dehydrogenase deficiency (1); very long chain acyl-CoA dehydrogenase deficiency (2); multiple congenital anomalies-hypotonia-seizures syndrome (4); rhizomelic chondrodysplasia punctate type 4 (1); carnitine palmitoyltransferase I deficiency (1); mitochondrial trifunctional protein deficiency (2); carnitine-acylcarnitine translocase deficiency (1); MEND syndrome (1); CK syndrome (1); Refsum disease (3); familial hyperlipidemia (142); hypolipoproteinemia (12); lipoid proteinosis (1); Smith-Lemli-Opitz syndrome (2); steroid inherited metabolic disorder (35); lipomatosis (10); xanthomatosis (2); cerebrotendinous xanthomatosis (1); lipodystrophy (30); Dyslipidemias (149); Apolipoprotein E, Deficiency or Defect of (2); Glycosylphosphatidylinositol Deficiency (10); lipid storage disease (326)
